Golgi organization (GO:0007030)
Danio rerio, FishEnrichr library GO Biological Process 2018

Set type: genes annotated to a Gene Ontology biological process

Genes (51):
lman1, plekhm2, trappc11, sec23b, lurap1, atp8b1, cog3, dym, ubxn2a, golga5, cog7, si:dkey-27b3, gorasp1b, blzf1, rint1, vrk1, optn, si:ch211-255i20, sec23a, tmed2, pi4k2b, golph3l, atp8b2, sptbn5, pi4k2a,
cog2, atp8b5a, arhgef28a, myo18ab, tmed6, tmed9, gorasp1a, tmed5, nsfl1c, atp8b4, cog4, lman2lb, tmed7, tango2, golga2, myo18aa, tmed1b, atp8b3, lman2, dnajc28, tmed1a, tmed10, gorasp2, golph3, vps51,
vmp1
